Organism: Homo sapiens
Source: Enrichr library PFOCR Pathways 2023
Set type: genes read from a pathway figure of a published paper
Resource: https://pfocr.wikipathways.org/

Genes (11):
SMAD4, TLR4, IL6, BMPR2, SMAD1, BMP6, TFR2, STAT3, BMP2, HFE, SMAD5

Gene set: PMC6913443 F2
Study: PMC6913443
